# Cytokine receptor deficiency

Organism: Homo sapiens
Source: Enrichr library Rare Diseases GeneRIF ARCHS4 Predictions
Set type: genes associated with a disease
Resource: https://www.ncbi.nlm.nih.gov/gene/about-generif

Genes (200):
ABTB1, ACSL1, ADA2, ADAM8, ADCY7, ADGRE2, ADGRE5, ADORA2A, AKNA, ALOX5, AMPD3, AOAH, AP5B1, APBB1IP, APOBR, AQP9, ARAP1, ARHGAP25, ARHGAP27, ARHGAP30, ARHGAP4, ARHGAP45, ARHGAP9, ARHGEF1, ARRB2,
BCL3, C5AR1, CASP4, CCDC88B, CCR1, CCR5, CD274, CD4, CD53, CD68, CDC42SE1, CEBPB, CFP, CLEC4E, CORO1A, CSF2RB, CSK, CTSS, CYBA, CYTH1, CYTH4, DHX58, DOCK2, DOCK8, DPEP2,
EFHD2, EHBP1L1, EHD1, ELF4, ELL, EMILIN2, EVI2B, FGR, FMNL1, FPR1, FPR2, GBP2, GMIP, GNAI2, GPR132, GPR84, GPSM3, GRAMD1A, GRN, HCK, HCLS1, HELZ2, HLA-A, HLA-B, HLA-C,
HLA-E, ICAM1, IFNGR2, IL10RA, IL17RA, IL4R, IL6R, IRF1, IRF5, IRF9, ISG20, ITGAX, LAPTM5, LCP1, LCP2, LGALS9, LILRA6, LILRB1, LILRB2, LILRB3, LILRB4, LITAF, LRRC25, LSP1, LYN,
MAN2B1, MGAT1, MOB3A, MPEG1, MX2, MYD88, MYO1F, MYO1G, MYO9B, NADK, NBEAL2, NCF1, NCF1B, NCF1C, NCF2, NCF4, NCKAP1L, NFAM1, NFKB1, NFKB2, NINJ1, NLRC5, NOD2, OAS2, OGFR,
OSCAR, PARP10, PARP12, PARP14, PIK3AP1, PIK3CD, PIK3R5, PILRA, PLAUR, PLCB2, PLEKHO1, PLEKHO2, PPM1M, PPP1R18, PRKCD, PSTPIP1, PTAFR, PTPN6, PTPRC, RAC2, RASSF5, RELB, RHOG, RIN3, RNF149,
RNF19B, RPS6KA1, RUNX3, SBNO2, SECTM1, SELPLG, SH3BP1, SHKBP1, SIGLEC1, SIGLEC9, SIPA1, SIRPA, SLAMF7, SLC15A3, SLC43A2, SMAP2, SPI1, SQOR, STAT6, STK40, STX11, STXBP2, TAGAP, TAP1, TBXAS1,
TCIRG1, TGFB1, THEMIS2, TICAM1, TLR2, TLR4, TLR8, TMEM127, TNFAIP2, TNFAIP8, TNFRSF14, TNFRSF1B, TNIP1, TRAF1, TRIM25, TYMP, TYROBP, UNC93B1, VASP, VAV1, VSIR, WAS, WIPF1, ZC3H12A, ZDHHC18
